# Abnormal bladder morphology

Organism: Homo sapiens
Source: Human Phenotype Ontology gene annotations

Any structural anomaly of the bladder.

Genes with this phenotype in their diseases (1):
- SMAD3 (SMAD family member 3): Aneurysm-osteoarthritis syndrome (ORPHA:284984, frequent)

Further genes annotated to more specific terms (81):
- NKX2-1 (NK2 homeobox 1)
- EFEMP2 (EGF-like fibulin extracellular matrix protein 2)
- MED12 (mediator complex subunit 12)
- ITGB4 (integrin subunit beta 4)
- CC2D2A (coiled-coil and C2 domain containing 2A)
- MKKS (MKKS centrosomal shuttling protein)
- ALDH18A1 (aldehyde dehydrogenase 18 family member A1)
- BAZ1B (bromodomain adjacent to zinc finger domain 1B)
- LMOD1 (leiomodin 1)
- ACTG2 (actin gamma 2, smooth muscle)
- TBL2 (transducin beta like 2)
- COL1A1 (collagen type I alpha 1 chain)
- CHST14 (carbohydrate sulfotransferase 14)
- GTF2IRD2 (GTF2I repeat domain containing 2)
- BNC2 (basonuclin zinc finger protein 2)
- LTBP1 (latent transforming growth factor beta binding protein 1)
- DNAJC30 (DnaJ heat shock protein family (Hsp40) member C30)
- COL5A2 (collagen type V alpha 2 chain)
- FOXF1 (forkhead box F1)
- PLOD1 (procollagen-lysine,2-oxoglutarate 5-dioxygenase 1)
- CCNQ (cyclin Q)
- AVPR2 (arginine vasopressin receptor 2)
- ALG9 (ALG9 alpha-1,2-mannosyltransferase)
- FKBP14 (FKBP prolyl isomerase 14)
- LAMA3 (laminin subunit alpha 3)
- KRAS (KRas proto-oncogene, GTPase)
- FKBP6 (FKBP prolyl isomerase family member 6 (inactive))
- COL1A2 (collagen type I alpha 2 chain)
- TP63 (tumor protein p63)
- LTBP4 (latent transforming growth factor beta binding protein 4)
- STK11 (serine/threonine kinase 11)
- ITGAV (integrin subunit alpha V)
- MYH11 (myosin heavy chain 11)
- ITGA6 (integrin subunit alpha 6)
- METTL27 (methyltransferase like 27)
- PLEC (plectin)
- LRIG2 (leucine rich repeats and immunoglobulin like domains 2)
- G6PC3 (glucose-6-phosphatase catalytic subunit 3)
- SLC35A2 (solute carrier family 35 member A2)
- STX1A (syntaxin 1A)
- FBLN5 (fibulin 5)
- NCF1 (neutrophil cytosolic factor 1)
- TMEM270 (transmembrane protein 270)
- MLXIPL (MLX interacting protein like)
- MBTPS2 (membrane bound transcription factor peptidase, site 2)
- MYRF (myelin regulatory factor)
- CDH11 (cadherin 11)
- RFC2 (replication factor C subunit 2)
- GTF2I (general transcription factor IIi)
- EIF4H (eukaryotic translation initiation factor 4H)
- RAC2 (Rac family small GTPase 2)
- POR (cytochrome p450 oxidoreductase)
- BUD23 (BUD23 rRNA methyltransferase and ribosome maturation factor)
- COL5A1 (collagen type V alpha 1 chain)
- LIMK1 (LIM domain kinase 1)
- COL3A1 (collagen type III alpha 1 chain)
- NDUFB8 (NADH:ubiquinone oxidoreductase subunit B8)
- LAMC2 (laminin subunit gamma 2)
- GTF2IRD1 (GTF2I repeat domain containing 1)
- MYL9 (myosin light chain 9)
- MKS1 (MKS transition zone complex subunit 1)
- EFEMP1 (EGF-like fibulin extracellular matrix protein 1)
- ATP7A (ATPase copper transporting alpha)
- DSE (dermatan sulfate epimerase)
- SALL4 (spalt like transcription factor 4)
- VPS37D (VPS37D subunit of ESCRT-I)
- PIGN (phosphatidylinositol glycan anchor biosynthesis class N)
- MYLK (myosin light chain kinase)
- MYOCD (myocardin)
- FREM2 (FRAS1 related extracellular matrix 2)
- ISL1 (ISL LIM homeobox 1)
- LAMB3 (laminin subunit beta 3)
- CLIP2 (CAP-Gly domain containing linker protein 2)
- FAAP100 (FA core complex associated protein 100)
- ELN (elastin)
- UPB1 (beta-ureidopropionase 1)
- PAH (phenylalanine hydroxylase)
- GRIP1 (glutamate receptor interacting protein 1)
- AQP2 (aquaporin 2)
- WNT4 (Wnt family member 4)
- ROBO1 (roundabout guidance receptor 1)

Identifier: HP:0025487
Synonyms: Abnormality of bladder morphology
Parent terms: is a Abnormality of the bladder
Child terms with annotated genes: Bladder diverticulum (35); Bladder exstrophy (7); Bladder fistula (3); Urinary bladder wall hypertrophy (1); Bladder stones (2); Aplasia/Hypoplasia of the bladder (17); Abnormality of the urachus (5); Dilatation of the bladder (13); Bladder polyp (1); Bladder trabeculation (2); Urinary bladder inflammation (2); Cystocele (2)
